Organism: Gallus gallus
Source: Gene Ontology annotations
Aspect: cellular component
Evidence codes: IBA biological aspect of ancestor; IEA electronic annotation; ISS sequence or structural similarity

Genes annotated directly (1):
- FBF1 (Fas binding factor 1): colocalizes with, IEA; ISS

Genes annotated directly: located in, IEA (7):
CRB1 NHERF4 CTNNB1 CLDN19 CGNL1 FRMD6 SAPCD2

Genes annotated directly: is active in, IBA (5):
AJM1, PARD3B, SHROOM1, SHROOM2, SHROOM3

Genes annotated directly: is active in, IBA | located in, IEA (4):
- NECTIN3 (nectin cell adhesion molecule 3)
- NECTIN1 (nectin cell adhesion molecule 1)
- CCDC85C (coiled-coil domain containing 85C)
- CDH1 (cadherin 1)

Further genes annotated to more specific terms (83):
MPDZ, STRN, CLDN5, UBN1, MPP7, CLDN18, TSTD1, JAM3, ANK3, A0A8V0YC15, WWTR1, RAPGEF2, ILDR2, MICALL2, IGSF5, BVES, AMOTL2, CLMP, A0A8V0Z084, A0A8V1AKK7, CLDN1, MARVELD3, OCLN, CDH5, AMOTL1,
CLDN20, A0A8V0Y0H8, PARD6A, FRMD4B, LOC121109863, KIFC2, CLDN11, YAP1, AMOT, TBCD, A0A8V0YYA8, SH3BP1, LOC427973, WNK4, PRKCZ, CLDN34, JAM2, CLDN23, LIN7C, MARVELD2, ILDR1, FRMD4A, CLDN2, CLDN3, TJP1,
PARD3, CLDN9, CTNNA1, PLEKHA7, EPCAM, CLDN25, ACTN1, CGN, TJP2, DLG1, MAGI1, CLDN10, VCL, MAGI3, RAP2B, CLDN12, CYTH1, TJP3, ASH1L, C1QTNF5, LOC100858925, ECT2, CLDN16, APC, PATJ,
VAPA, USP53, ARHGAP17, POPDC2, CRB2, POF1B, MPP5, A0A8V0ZXA3

GO term: apical junction complex
A functional unit located near the cell apex at the points of contact between epithelial cells, which in vertebrates is composed of the tight junction, the zonula adherens, and desmosomes and in some invertebrates, such as Drosophila, is composed of the subapical complex (SAC), the zonula adherens and the septate junction. Functions in the regulation of cell polarity, tissue integrity and intercellular adhesion and permeability.
Identifier: GO:0043296
Synonyms: apical cell junction complex; apical junction
Parent terms: is a cell-cell junction
Child terms with annotated genes: zonula adherens (5); bicellular tight junction (83); subapical complex (4)
